Organism: Homo sapiens
Source: miEAA, miRTarBase mature

microRNAs (1):
- hsa-miR-335-5p

microRNA set: SCNN1D
